Epilepsies, Partial
Homo sapiens, DisGeNET, all sources

UMLS: C0014547
Class: Disease or Syndrome

Score 0.3 or more (3):
KCNT1, SCN3A, FGFR3

Score 0.1 to 0.3 (16):
- CNR1 (cannabinoid receptor 1)
- MMP9 (matrix metallopeptidase 9)
- SCN1A (sodium voltage-gated channel alpha subunit 1)
- SCN2A (sodium voltage-gated channel alpha subunit 2)
- ADCY9 (adenylate cyclase 9)
- MECP2 (methyl-CpG binding protein 2)
- NID1 (nidogen 1)
- SCN8A (sodium voltage-gated channel alpha subunit 8)
- SNAP25 (synaptosome associated protein 25)
- SPTAN1 (spectrin alpha, non-erythrocytic 1)
- CDKL5 (cyclin dependent kinase like 5)
- SLC33A1 (solute carrier family 33 member 1)
- LGI1 (leucine rich glioma inactivated 1)
- DEPDC5 (DEP domain containing 5, GATOR1 subcomplex subunit)
- SNAP25-AS1 (SNAP25 antisense RNA 1)
- SCN1A-AS1 (SCN1A and SCN9A antisense RNA 1)

Score below 0.1, mostly text-mined (54):
- NPRL3 (NPR3 like, GATOR1 complex subunit)
- MTOR (mechanistic target of rapamycin kinase)
- GRIN2A (glutamate ionotropic receptor NMDA type subunit 2A)
- NPRL2 (NPR2 like, GATOR1 complex subunit)
- TBC1D24 (TBC1 domain family member 24)
- CHRNA4 (cholinergic receptor nicotinic alpha 4 subunit)
- SLC2A1 (solute carrier family 2 member 1)
- TSC1 (TSC complex subunit 1)
- TSC2 (TSC complex subunit 2)
- CNTNAP2 (contactin associated protein 2)
- ELP4 (elongator acetyltransferase complex subunit 4)
- FAM20C (FAM20C golgi associated secretory pathway kinase)
- CPA6 (carboxypeptidase A6)
- PRRT2 (proline rich transmembrane protein 2)
- BDNF (brain derived neurotrophic factor)
- SYN1 (synapsin I)
- MVP (major vault protein)
- SMUG1 (single-strand-selective monofunctional uracil-DNA glycosylase 1)
- LGI2 (leucine rich repeat LGI family member 2)
- AKT1 (AKT serine/threonine kinase 1)
- BRAF (B-Raf proto-oncogene, serine/threonine kinase)
- CHRNB2 (cholinergic receptor nicotinic beta 2 subunit)
- CLCN6 (Cl-/H+ antiporter 6)
- ABCC2 (ATP binding cassette subfamily C member 2)
- COL4A1 (collagen type IV alpha 1 chain)
- CREB1 (cAMP responsive element binding protein 1)
- DAG1 (dystroglycan 1)
- FOXG1 (forkhead box G1)
- GAD1 (glutamate decarboxylase 1)
- GDNF (glial cell derived neurotrophic factor)
- GRIN2B (glutamate ionotropic receptor NMDA type subunit 2B)
- NR3C1 (nuclear receptor subfamily 3 group C member 1)
- LMNA (lamin A/C)
- NR3C2 (nuclear receptor subfamily 3 group C member 2)
- ABCB1 (ATP binding cassette subfamily B member 1)
- PTEN (phosphatase and tensin homolog)
- PTPN4 (protein tyrosine phosphatase non-receptor type 4)
- RASA1 (RAS p21 protein activator 1)
- SCN1B (sodium voltage-gated channel beta subunit 1)
- SLC12A3 (solute carrier family 12 member 3)
- TIMP4 (TIMP metallopeptidase inhibitor 4)
- KCNAB1 (potassium voltage-gated channel subfamily A regulatory beta subunit 1)
- BABAM2 (BRISC and BRCA1 A complex member 2)
- RGS6 (regulator of G protein signaling 6)
- TBC1D9 (TBC1 domain family member 9)
- ARHGEF9 (Cdc42 guanine nucleotide exchange factor 9)
- EJM2 (epilepsy, juvenile myoclonic 2)
- RBFOX1 (RNA binding fox-1 homolog 1)
- TESC (tescalcin)
- TRPV4 (transient receptor potential cation channel subfamily V member 4)
- WDR59 (WD repeat domain 59)
- SCGB1D4 (secretoglobin family 1D member 4)
- TCF4 (transcription factor 4)
- MSE (myelinating Schwann cell element)
